# chloride:monoatomic cation symporter activity

Organism: Macaca mulatta
Source: Gene Ontology annotations
Aspect: molecular function
Evidence codes: IEA electronic annotation

Enables the transfer of a solute or solutes from one side of a membrane to the other according to the reaction: cation(out) + Cl-(out) = cation(in) + Cl-(in).

Genes annotated directly: enables, IEA (9):
- SLC12A7 (solute carrier family 12 member 7)
- SLC12A5 (solute carrier family 12 member 5)
- SLC12A6 (solute carrier family 12 member 6)
- SLC12A1 (solute carrier family 12 member 1)
- SLC12A3 (solute carrier family 12 member 3)
- SLC12A4 (solute carrier family 12 member 4)
- SLC12A8 (solute carrier family 12 member 8)
- SLC12A9 (solute carrier family 12 member 9)
- SLC12A2 (solute carrier family 12 member 2)

Further genes annotated to more specific terms (12):
- SLC6A18 (solute carrier family 6 member 18)
- SLC6A1 (solute carrier family 6 member 1)
- SLC6A13 (solute carrier family 6 member 13)
- SLC18A1 (solute carrier family 18 member A1)
- SLC6A4 (solute carrier family 6 member 4)
- SLC6A8 (solute carrier family 6 member 8)
- SLC18A2 (solute carrier family 18 member A2)
- SLC6A3 (solute carrier family 6 member 3)
- SLC6A11 (solute carrier family 6 member 11)
- SLC6A2 (solute carrier family 6 member 2)
- SLC6A12 (solute carrier family 6 member 12)
- SLC6A6 (solute carrier family 6 member 6)

Identifier: GO:0015377
Parent terms: is a chloride transmembrane transporter activity; is a monoatomic anion:monoatomic cation symporter activity
Child terms with annotated genes: sodium:chloride symporter activity (15); potassium:chloride symporter activity (9)
